# telomerase RNA binding

Organism: Homo sapiens
Source: Gene Ontology annotations
Aspect: molecular function
Evidence codes: IBA biological aspect of ancestor; IDA direct assay; IEA electronic annotation; IPI physical interaction; ISS sequence or structural similarity; TAS traceable author statement

Binding to the telomerase RNA template.

Genes annotated directly (22):
- NHP2 (NHP2 ribonucleoprotein): enables, IPI with RNAcentral:URS00004A7003_9606 PMID:18082603; IPI with RNAcentral:URS00004A7003_9606 PMID:20351177; IPI with RNAcentral:URS00004A7003_9606 PMID:22527283
- NOP10 (NOP10 ribonucleoprotein): enables, IPI with RNAcentral:URS00004A7003_9606 PMID:18082603; TAS (has input RNAcentral:URS00004A7003_9606) PMID:22527283; IBA
- SMG7 (SMG7 nonsense mediated mRNA decay factor): enables, IBA
- PARN (poly(A)-specific ribonuclease): enables, IPI with RNAcentral:URS00004A7003_9606 (part of positive regulation of telomere maintenance via telomerase; part of telomerase RNA stabilization) PMID:26482878; IPI with RNAcentral:URS00004A7003_9606 (part of positive regulation of telomere maintenance via telomerase; part of telomerase RNA stabilization) PMID:26950371
- HNRNPU (heterogeneous nuclear ribonucleoprotein U): enables, IPI with RNAcentral:URS00004A7003_9606 PMID:18082603
- PINX1 (PIN2 (TERF1) interacting telomerase inhibitor 1): enables, IDA PMID:15381700
- WRAP53 (WD repeat containing antisense to TP53): enables, IPI with RNAcentral:URS00004A7003_9606 PMID:20351177; IDA PMID:22547674; IPI with RNAcentral:URS00004416C5_9606 (part of protein localization to Cajal body; part of telomere maintenance via telomerase; part of regulation of establishment of protein localization to telomere; part of telomere maintenance via telomerase) PMID:25467444; IPI with RNAcentral:URS00004A7003_9606 (part of protein localization to Cajal body; part of telomere maintenance via telomerase) PMID:25467444; 3 more
- DKC1 (dyskerin pseudouridine synthase 1): enables, IPI with RNAcentral:URS00004A7003_9606 PMID:18082603; IPI with RNAcentral:URS00004A7003_9606 PMID:20351177; IPI with RNAcentral:URS00004A7003_9606 PMID:22527283; IPI with RNAcentral:URS00004A7003_9606 (part of positive regulation of telomere maintenance via telomerase) PMID:26950371
- SNRPB (small nuclear ribonucleoprotein polypeptides B and B1): enables, IPI with RNAcentral:URS00004A7003_9606 PMID:18082603
- HNRNPC (heterogeneous nuclear ribonucleoprotein C): enables, IPI with RNAcentral:URS00004A7003_9606 PMID:18082603
- SMG5 (SMG5 nonsense mediated mRNA decay factor): enables, IPI with RNAcentral:URS00004416C5_9606 PMID:15857955; IPI with RNAcentral:URS00004A7003_9606 PMID:15857955; IBA
- GAR1 (GAR1 ribonucleoprotein): enables, IPI with RNAcentral:URS00004A7003_9606 PMID:10757788; IPI with RNAcentral:URS00004A7003_9606 PMID:18082603; IPI with RNAcentral:URS00004A7003_9606 PMID:20351177
- DCP2 (decapping mRNA 2): enables, IPI with RNAcentral:URS00004A7003_9606 (part of negative regulation of telomere maintenance via telomerase) PMID:26950371
- TEP1 (telomerase associated protein 1): enables, ISS; IBA; IEA
- TERT (telomerase reverse transcriptase): enables, IDA PMID:11432839; IPI with RNAcentral:URS00004A7003_9606 PMID:16507993; IPI with RNAcentral:URS00004A7003_9606 PMID:17940095; IPI with RNAcentral:URS00004A7003_9606 PMID:18082603; 4 more
- SNRPD3 (small nuclear ribonucleoprotein D3 polypeptide): enables, IPI with RNAcentral:URS00004A7003_9606 PMID:18082603
- NAF1 (nuclear assembly factor 1 ribonucleoprotein): enables, IPI with RNAcentral:URS00004A7003_9606 PMID:18082603; IPI with RNAcentral:URS00004A7003_9606 PMID:22527283
- EXOSC10 (exosome component 10): enables, IPI with RNAcentral:URS00004A7003_9606 (part of negative regulation of telomere maintenance via telomerase) PMID:26950371
- SMG6 (SMG6 nonsense mediated mRNA decay factor): enables, IPI with RNAcentral:URS00004416C5_9606 PMID:15857955; IPI with RNAcentral:URS00004A7003_9606 PMID:15857955; IPI with RNAcentral:URS00004A7003_9606 PMID:17940095; IBA
- XRN1 (5'-3' exoribonuclease 1): enables, IPI with RNAcentral:URS00004A7003_9606 (part of negative regulation of telomere maintenance via telomerase) PMID:26950371
- TENT4B (terminal nucleotidyltransferase 4B): enables, IPI with RNAcentral:URS00004A7003_9606 (part of negative regulation of telomere maintenance via telomerase) PMID:26950371
- DHX36 (DEAH-box helicase 36): enables, IDA PMID:21149580; IDA PMID:21846770; IDA (has input RNAcentral:URS00004A7003_9606) PMID:22238380

Complexes and other annotated entities (1):
- Ku70:Ku80 complex: enables, IPI with RNAcentral:URS00004A7003_9606 PMID:15824061

Identifier: GO:0070034
Parent terms: is a RNA binding
